Disease: Fabry disease
Species: Rattus norvegicus
Database: Rat Genome Database disease ontology annotations
Description: A sphingolipidosis that is characterized by the buildup of globotriaosylceramide in the body's cells and has material basis in X-linked inherited mutations in the GLA gene, encoding alpha-galactosidase A, on chromosome Xq22.
Identifier: DOID:14499
Synonyms: alpha galactosidase A deficiency; alpha galactosidase A deficiency disease; alpha galactosidase deficiency; Anderson-Fabry disease; angiokeratoma corporis diffusum; angiokeratoma diffuse
Parent terms: is a X-linked monogenic disease; is a brain small vessel disease; is a sphingolipidosis
Child terms with annotated genes: Angiokeratoma Corporis Diffusum with Arteriovenous Fistulas (1)
Evidence codes: IMP mutant phenotype; ISO sequence orthology; ISS sequence or structural similarity

Genes annotated directly (9):
- Ace (angiotensin I converting enzyme): treatment, ISO PMID:20941593
- Agt (angiotensinogen): severity, ISO PMID:24020479
- Ar (androgen receptor): treatment, ISO PMID:25701874
- Gla (galactosidase, alpha): IMP PMID:29563343; IMP PMID:29979634; IMP PMID:34320241; 6 more
- Gla<em2Mcwi>: IMP PMID:29563343; IMP PMID:29979634; IMP PMID:34320241; 1 more
- Il1a (interleukin 1 alpha): ISO PMID:17353161
- Mefv (MEFV innate immunity regulator, pyrin): ISO from ClinVar PMID:10090880
- Mylk2 (myosin light chain kinase 2): ISO from ClinVar PMID:28492532
- Vdr (vitamin D receptor): susceptibility, ISO PMID:18278558

Further genes annotated to more specific terms (1):
Krit1
